NTMT1 (Homo sapiens): relations recorded in MSigDB transcription factor motif sets

NTMT1 has its expression controlled by E4F1; ESRRA; HIF1A; LEF1; MYC; SF1; SREBF1.